chondrocalcinosis
Mus musculus, Alliance of Genome Resources disease annotations

An arthritis that has material basis in the accumulation of salt crystals located in joint.

Identifier: DOID:1156
Synonyms: Calcium Pyrophosphate Deposition Disease; Calcium Pyrophosphate Dihydrate Deposition; chondrocalcinoses; pseudogout
Parent terms: is a arthritis; is a Crystal Arthropathies
Evidence codes: IEA electronic annotation

Associated genes (1):
- Ank (progressive ankylosis): implicated via orthology, IEA based on ANKH (Hsa)
